Disease: ovarian carcinoma
Species: Xenopus laevis
Database: Alliance of Genome Resources disease annotations
Description: An ovarian cancer that has material basis in epithelial tissue and is located in the ovary.
Identifier: DOID:4001
Parent terms: is a malignant ovarian surface epithelial-stromal neoplasm; is a carcinoma
Child terms with annotated genes: ovarian serous carcinoma (13); ovarian clear cell carcinoma (2); ovary adenocarcinoma (6)
Evidence codes: IEA electronic annotation

Associated genes (59):
- prkci.S (protein kinase C iota S homeolog): marker via orthology, IEA based on PRKCI (Hsa)
- mmp13.S (matrix metallopeptidase 13 S homeolog): marker via orthology, IEA based on MMP13 (Hsa) | implicated via orthology, IEA based on MMP13 (Hsa)
- edn1.L (endothelin 1 L homeolog): marker via orthology, IEA based on EDN1 (Hsa)
- rhoa.S (ras homolog family member A S homeolog): marker via orthology, IEA based on RHOA (Hsa)
- socs1.L (suppressor of cytokine signaling 1 L homeolog): implicated via orthology, IEA based on SOCS1 (Hsa)
- rhoa.L (ras homolog family member A L homeolog): marker via orthology, IEA based on RHOA (Hsa)
- cav1.L (caveolin 1 L homeolog): marker via orthology, IEA based on CAV1 (Hsa)
- rhoc.S (ras homolog family member C S homeolog): marker via orthology, IEA based on RHOC (Hsa)
- cabin1.L (calcineurin binding protein 1 L homeolog): implicated via orthology, IEA based on CABIN1 (Hsa)
- ccng1.L (cyclin G1 L homeolog): implicated via orthology, IEA based on CCNG1 (Hsa)
- pak1.S (p21 protein (Cdc42/Rac)-activated kinase 1 S homeolog): marker via orthology, IEA based on PAK1 (Hsa)
- socs2.S (suppressor of cytokine signaling 2 S homeolog): implicated via orthology, IEA based on SOCS2 (Hsa)
- rhoa.2.S (ras homolog gene family, member A, gene 2 S homeolog): marker via orthology, IEA based on RHOA (Hsa)
- letmd1.S (LETM1 domain containing 1 S homeolog): marker via orthology, IEA based on LETMD1 (Hsa)
- casp6.L (caspase 6 L homeolog): implicated via orthology, IEA based on CASP6 (Hsa)
- smad2.S (SMAD family member 2 S homeolog): marker via orthology, IEA based on SMAD2 (Hsa)
- bmp7.2.L (bone morphogenetic protein 7, gene 2 L homeolog): marker via orthology, IEA based on BMP7 (Hsa)
- ptk2.L (protein tyrosine kinase 2 L homeolog): marker via orthology, IEA based on PTK2 (Hsa)
- kiss1.S (kisspeptin S homeolog): marker via orthology, IEA based on KISS1 (Hsa)
- ccng1.S (cyclin G1 S homeolog): implicated via orthology, IEA based on CCNG1 (Hsa)
- dusp1.L (dual specificity phosphatase 1 L homeolog): marker via orthology, IEA based on DUSP1 (Hsa)
- socs2.L (suppressor of cytokine signaling 2 L homeolog): implicated via orthology, IEA based on SOCS2 (Hsa)
- nme2.S (NME/NM23 nucleoside diphosphate kinase 2 S homeolog): marker via orthology, IEA based on NME2 (Hsa)
- socs1.S (suppressor of cytokine signaling 1 S homeolog): implicated via orthology, IEA based on SOCS1 (Hsa)
- mtus1.L (microtubule associated scaffold protein 1 L homeolog): marker via orthology, IEA based on MTUS1 (Hsa)
- prkci.L (protein kinase C iota L homeolog): marker via orthology, IEA based on PRKCI (Hsa)
- smad2.L (SMAD family member 2 L homeolog): marker via orthology, IEA based on SMAD2 (Hsa)
- six1.L (SIX homeobox 1 L homeolog): marker via orthology, IEA based on SIX1 (Hsa)
- prkca.L (protein kinase C, alpha L homeolog): marker via orthology, IEA based on PRKCA (Hsa)
- bmp7.2.S (bone morphogenetic protein 7, gene 2 S homeolog): marker via orthology, IEA based on BMP7 (Hsa)
- ccnd1.L (cyclin D1 L homeolog): implicated via orthology, IEA based on CCND1 (Hsa)
- prkca.S (protein kinase C, alpha S homeolog): marker via orthology, IEA based on PRKCA (Hsa)
- bmp7.S (bone morphogenetic protein 7, gene 1 S homeolog): marker via orthology, IEA based on BMP7 (Hsa)
- amh.S (anti-Mullerian hormone S homeolog): implicated via orthology, IEA based on AMH (Hsa)
- dusp1.S (dual specificity phosphatase 1 S homeolog): marker via orthology, IEA based on DUSP1 (Hsa)
- pak1.L (p21 protein (Cdc42/Rac)-activated kinase 1 L homeolog): marker via orthology, IEA based on PAK1 (Hsa)
- mtus1.S (microtubule associated scaffold protein 1 S homeolog): marker via orthology, IEA based on MTUS1 (Hsa)
- ncoa4.L (nuclear receptor coactivator 4 L homeolog): marker via orthology, IEA based on NCOA4 (Hsa)
- ncoa4.S (nuclear receptor coactivator 4 S homeolog): marker via orthology, IEA based on NCOA4 (Hsa)
- hdac3.S (histone deacetylase 3 S homeolog): marker via orthology, IEA based on HDAC3 (Hsa)
- letmd1.L (LETM1 domain containing 1 L homeolog): marker via orthology, IEA based on LETMD1 (Hsa)
- cav1.S (caveolin 1 S homeolog): marker via orthology, IEA based on CAV1 (Hsa)
- map2k1.S (mitogen-activated protein kinase kinase 1 S homeolog): marker via orthology, IEA based on MAP2K1 (Hsa)
- edn1.S (endothelin 1 S homeolog): marker via orthology, IEA based on EDN1 (Hsa)
- six1.S (SIX homeobox 1 S homeolog): marker via orthology, IEA based on SIX1 (Hsa)
- l1cam.S (L1 cell adhesion molecule S homeolog): implicated via orthology, IEA based on L1CAM (Hsa) | marker via orthology, IEA based on L1CAM (Hsa)
- akt2.S (v-akt murine thymoma viral oncogene homolog 2 S homeolog): implicated via orthology, IEA based on AKT2 (Hsa)
- map2k6.L (mitogen-activated protein kinase kinase 6 L homeolog): implicated via orthology, IEA based on MAP2K6 (Hsa)
- map2k1.L (mitogen-activated protein kinase kinase 1 L homeolog): marker via orthology, IEA based on MAP2K1 (Hsa)
- stk11.L (serine/threonine kinase 11 L homeolog): implicated via orthology, IEA based on STK11 (Hsa)
- amh.L (anti-Mullerian hormone L homeolog): implicated via orthology, IEA based on AMH (Hsa)
- ptk2.S (protein tyrosine kinase 2 S homeolog): marker via orthology, IEA based on PTK2 (Hsa)
- nme2.L (NME/NM23 nucleoside diphosphate kinase 2 L homeolog): marker via orthology, IEA based on NME2 (Hsa)
- stk11.S (serine/threonine kinase 11 S homeolog): implicated via orthology, IEA based on STK11 (Hsa)
- ccnd1.S (cyclin D1 S homeolog): implicated via orthology, IEA based on CCND1 (Hsa)
- rhoc.L (ras homolog family member C L homeolog): marker via orthology, IEA based on RHOC (Hsa)
- vegfd.L (vascular endothelial growth factor D): marker via orthology, IEA based on VEGFD (Hsa)
- akt2.L (v-akt murine thymoma viral oncogene homolog 2 L homeolog): implicated via orthology, IEA based on AKT2 (Hsa)
- bmp7.L (bone morphogenetic protein 7, gene 1 L homeolog): marker via orthology, IEA based on BMP7 (Hsa)

Further genes annotated to more specific terms (19):
arhgef10l.L, arid1a.L, arid1a.S, bsg.L, bsg.S, cyp24a1.L, cyp24a1.S, ehf.L, ehf.S, map2k4.L, map2k4.S, ncam1.L, ncam1.S, pten.L, pten.S, tp53.L, tp53.S, wt1.L, wt1.S
